Organism: Macaca mulatta
Source: Gene Ontology annotations
Aspect: molecular function
Evidence codes: IEA electronic annotation

Genes annotated directly: enables, IEA (6):
- HTR1A (5-hydroxytryptamine receptor 1A)
- HTR1B (5-hydroxytryptamine receptor 1B)
- HTR1D (5-hydroxytryptamine receptor 1D)
- HTR1E (5-hydroxytryptamine receptor 1E)
- HTR1F (5-hydroxytryptamine receptor 1F)
- HTR5A (5-hydroxytryptamine receptor 5A)

GO term: Gi/o-coupled serotonin receptor activity
Combining with serotonin and transmitting the signal across the membrane by activation of the Gi/o subunit of an associated cytoplasmic heterotrimeric G protein complex. The Gi/o subunit subsequently inhibits adenylate cyclase and results in a decrease in cyclic AMP (cAMP) levels.
Identifier: GO:0001586
Synonyms: 5-HT1 receptor activity; serotonin receptor activity, coupled via Gi/o
Parent terms: is a G protein-coupled serotonin receptor activity
